Regulon: LBD23 binding targets
Species: Arabidopsis thaliana
Database: Plant Cistrome DAP-seq (O'Malley et al. 2016)
Family: LOBAS2
Product: LOB domain-containing protein 23
GEO sample: GSM1925391
Assay: DAP-seq on native, methylated leaf genomic DNA
Peaks: 1451
Target rule: peak summit from 1,000 bp upstream to 200 bp downstream of the gene start

Genes with a peak near their start (492):
ABAP1, ACA4, ACHT2, AGL83, AGT2, AIR9, APG10, ARA6, ARI15, ARPC4, AT1G03515, AT1G05205, AT1G05210, AT1G05675, AT1G06710, AT1G07476, AT1G07985, AT1G08440, AT1G09176, AT1G10730, AT1G10770, AT1G11700, AT1G12230, AT1G14470, AT1G16000,
AT1G17410, AT1G17490, AT1G18160, AT1G18415, AT1G18440, AT1G18735, AT1G18740, AT1G19490, AT1G19690, AT1G20490, AT1G22270, AT1G22660, AT1G22882, AT1G27150, AT1G27530, AT1G28280, AT1G28281, AT1G28390, AT1G29830, AT1G29850, AT1G30740, AT1G30880, AT1G30890, AT1G33415, AT1G33890,
AT1G34300, AT1G42480, AT1G44414, AT1G48900, AT1G52320, AT1G53010, AT1G53640, AT1G54850, AT1G55000, AT1G55770, AT1G55915, AT1G56165, AT1G59630, AT1G60913, AT1G61500, AT1G61750, AT1G62730, AT1G64235, AT1G65080, AT1G66500, AT1G66510, AT1G68140, AT1G68200, AT1G68580, AT1G70650,
AT1G71180, AT1G71865, AT1G73230, AT1G73530, AT1G73710, AT1G73885, AT1G74730, AT1G74780, AT1G75530, AT1G77060, AT1G77770, AT1G78040, AT1G78060, AT1G78620, AT1G78790, AT1G80060, AT1G80980, AT1G80990, AT2G01020, AT2G01021, AT2G01023, AT2G04066, AT2G04790, AT2G05752, AT2G05755,
AT2G05830, AT2G17670, AT2G17845, AT2G20635, AT2G20930, AT2G20940, AT2G20950, AT2G23321, AT2G25460, AT2G26050, AT2G26355, AT2G26940, AT2G28690, AT2G30560, AT2G31490, AT2G32295, AT2G32380, AT2G34140, AT2G35970, AT2G36240, AT2G37035, AT2G37890, AT2G38350, AT2G38370, AT2G40700,
AT2G41082, AT2G41160, AT2G41810, AT2G42080, AT2G42510, AT2G42550, AT2G44060, AT2G45820, AT2G46150, AT2G47790, AT3G01060, AT3G04900, AT3G07580, AT3G07590, AT3G09690, AT3G09730, AT3G10415, AT3G10680, AT3G11405, AT3G11950, AT3G11960, AT3G11990, AT3G12320, AT3G13210, AT3G13670,
AT3G13910, AT3G14981, AT3G15111, AT3G15200, AT3G15460, AT3G15830, AT3G17626, AT3G17900, AT3G18170, AT3G20850, AT3G21371, AT3G21380, AT3G21680, AT3G22910, AT3G24260, AT3G24710, AT3G24715, AT3G25855, AT3G26350, AT3G28850, AT3G41761, AT3G41979, AT3G42660, AT3G43740, AT3G44955,
AT3G45740, AT3G46570, AT3G46950, AT3G49840, AT3G51325, AT3G51660, AT3G52110, AT3G52390, AT3G52440, AT3G52605, AT3G52730, AT3G55080, AT3G57210, AT3G58510, AT3G58980, AT3G59780, AT3G60200, AT3G61560, AT3G62180, AT3G62190, AT3G62320, AT3G63050, AT3G63360, AT3G63400, AT4G00893,
AT4G00895, AT4G01230, AT4G01930, AT4G01935, AT4G02880, AT4G03120, AT4G03440, AT4G03443, AT4G03610, AT4G10815, AT4G11160, AT4G11670, AT4G14380, AT4G14900, AT4G17085, AT4G17098, AT4G18920, AT4G19730, AT4G20250, AT4G20760, AT4G20930, AT4G22720, AT4G22800, AT4G23340, AT4G23680,
AT4G24290, AT4G24530, AT4G25386, AT4G25707, AT4G26210, AT4G26790, AT4G26880, AT4G27390, AT4G27395, AT4G27400, AT4G27654, AT4G29000, AT4G29030, AT4G29050, AT4G30090, AT4G30390, AT4G33120, AT4G34412, AT4G34415, AT4G34690, AT4G35610, AT4G35785, AT4G36860, AT4G38930, AT4G39240,
AT4G39404, AT4G39630, AT4G39760, AT4G39986, AT5G01590, AT5G01710, AT5G01712, AT5G02890, AT5G03560, AT5G04047, AT5G05550, AT5G05720, AT5G07260, AT5G08570, AT5G09620, AT5G09720, AT5G10040, AT5G10050, AT5G10070, AT5G10080, AT5G10340, AT5G10900, AT5G10910, AT5G11230, AT5G11490,
AT5G11770, AT5G11780, AT5G13240, AT5G13500, AT5G14030, AT5G15520, AT5G16200, AT5G18380, AT5G18390, AT5G20165, AT5G21125, AT5G23680, AT5G23690, AT5G25754, AT5G28295, AT5G35570, AT5G38050, AT5G38680, AT5G38810, AT5G41390, AT5G41890, AT5G43620, AT5G45910, AT5G47150, AT5G47210,
AT5G47400, AT5G47460, AT5G48775, AT5G48830, AT5G48835, AT5G51150, AT5G51890, AT5G53230, AT5G53310, AT5G54865, AT5G58150, AT5G58160, AT5G58510, AT5G59613, AT5G59616, AT5G59650, AT5G59740, AT5G59830, AT5G60700, AT5G62065, AT5G62780, AT5G64730, AT5G65480, AT5G65560, AT5G65570,
AT5G66710, AT5G67010, AT5G67385, ATAF1, ATE1, ATJ6, ATMPK8, ATOEP16-2, BAP1, BCCP2, BGAL14, BGLU19, BMY2, BSK3, BUG22, CBL3, CEL2, CER7, CIB22, CIPK4, CIPK7, CKA1, CLO4, CNGC7, COR15A,
COX19-2, CRCK2, CRK16, CSLD4, CYP79F2, CYP96A2, D6PKL2, DGK2, EC1.5, ECA4, emb1473, EMB2656, emb2731, EMB2753, EMB2758, EMB2771, EMB2786, EMB2813, EMF2, ERD14, ERD7, ESP4, ETFBETA, EXL5, EXO70B2,
EXO70H3, EXPA17, FACE2, FBX2, Fes1C, FIP2, GGPS4, GGT1, GolS3, GR1, GRF9, GSL1, GSTU22, GYRB3, HAT3, HB24, Hop2, HOS15, HOS3-1, HSF1, HTA7, HTR11, ICK5, IQD25, IQD7,
IREG2, JAZ3, JAZ5, KAT1, KCO6, KOM, LBD22, LPA2, LPAT3, MAF3, MAN7, MAPKKK18, MED10A, MEE12, MET1, Mfl1, MIR168b, MIR2111a, MIR777, MKK10, MSL6, MUB5, MUR3, NAC2, NF-YC2,
NHX8, NIA1, NUC-L1, OTP85, P1R3, PCAP1, PDF1.3, PERK8, PEX10, PFK3, PGK1, PGPS2, PIA1, PIP5K3, PLS, PMDH2, PNC1, PP2A-3, PP2A-4, RABA5E, RALFL22, RBL3, RGLG1, RHB1A, RL5,
ROH1, RPK2, RPS17, RSZ22, SAMTL, SAR1, SARA1A, SBP1, SBP2, SDG16, SDS, SHA, SIG2, SIP1, SIR, SLD5, SLP1, SOL1, SPD1, STY1, SUS2, SWEET2, SYD, TAF14, TEM1,
TIC21, TPPH, TSF, U6-26, UBC10, UMAMIT7, UNE18, UPL1, VIM5, VMA10, VPS37-1, WLIM2a, WOX4, XRCC2, XYL1, YCF37, ZYP1a
